GO0003383 apical constriction
Homo sapiens, miEAA, miRWalk GO mature

microRNAs (9):
- hsa-miR-101-3p
- hsa-miR-124-3p
- hsa-miR-146a-5p
- hsa-miR-148b-3p
- hsa-miR-17-5p
- hsa-miR-483-3p
- hsa-miR-584-5p
- hsa-miR-766-3p
- hsa-miR-93-3p
